microRNA set: positive regulation of phospholipase C-activating G protein-coupled receptor signaling pathway (GO:1900738)
Species: Homo sapiens
Database: miEAA, GO Annotations indirect mature

microRNAs (60):
hsa-miR-1343-3p, hsa-miR-6500-3p, hsa-miR-1306-5p, hsa-miR-6746-5p, hsa-miR-6749-3p, hsa-miR-378g, hsa-miR-1827, hsa-miR-6893-5p, hsa-miR-6783-3p, hsa-miR-3655, hsa-miR-16-5p, hsa-miR-660-3p, hsa-miR-6742-3p, hsa-miR-662, hsa-miR-107, hsa-miR-4649-3p, hsa-miR-5698, hsa-miR-6778-3p, hsa-miR-6884-5p, hsa-miR-6808-5p, hsa-miR-1224-3p, hsa-miR-532-3p, hsa-miR-7160-5p, hsa-miR-143-5p, hsa-miR-4740-3p,
hsa-miR-940, hsa-miR-6852-5p, hsa-miR-4797-5p, hsa-miR-4524b-3p, hsa-miR-1-3p, hsa-miR-3652, hsa-miR-3614-5p, hsa-miR-6812-3p, hsa-miR-504-3p, hsa-miR-4674, hsa-miR-34b-3p, hsa-miR-4722-5p, hsa-let-7b-5p, hsa-miR-1206, hsa-miR-6499-3p, hsa-miR-6818-3p, hsa-miR-485-5p, hsa-miR-6747-3p, hsa-miR-6771-5p, hsa-miR-1260b, hsa-miR-939-3p, hsa-miR-4768-3p, hsa-miR-1976, hsa-miR-4279, hsa-miR-665,
hsa-miR-3135b, hsa-miR-122-5p, hsa-miR-1260a, hsa-miR-9-5p, hsa-miR-3929, hsa-miR-4430, hsa-miR-423-3p, hsa-miR-25-5p, hsa-miR-4478, hsa-miR-4437
